polycystic liver disease
Homo sapiens, Alliance of Genome Resources disease annotations

A liver disease that is characterized by the presence of multiple cysts located in the liver.

Identifier: DOID:0050770
Synonyms: congenital cystic disease of liver; congenital cystic liver disease; congenital hepatic cyst; fibrocystic liver disease
Parent terms: is a autosomal dominant disease; is a liver disease; is a Cysts
Child terms with annotated genes: polycystic liver disease 2 (1); polycystic liver disease 3 (1); polycystic liver disease 4 (1); polycystic liver disease 1 (3)
Evidence codes: IAGP association of genotype and phenotype; IEA electronic annotation

Associated genes (6):
- GANAB (glucosidase II alpha subunit): implicated, IAGP PMID:31462075; IAGP PMID:27259053
- PKD1 (polycystin 1, transient receptor potential channel interacting): implicated via orthology, IEA based on pkd1a (Dre)
- PKHD1 (PKHD1 ciliary IPT domain containing fibrocystin/polyductin): implicated via orthology, IEA based on Pkhd1 (Rno)
- PRKCSH (PRKCSH beta subunit of glucosidase II): implicated via orthology, IEA based on Prkcsh (Mmu), prkcsh (Dre)
- SEC63 (SEC63 protein translocation regulator): implicated via orthology, IEA based on sec63 (Dre)
- UCP2 (uncoupling protein 2): implicated via orthology, IEA based on Ucp2 (Mmu)

Further genes annotated to more specific terms (3):
- ALG8 (ALG8 alpha-1,3-glucosyltransferase)
- HDAC6 (histone deacetylase 6)
- LRP5 (LDL receptor related protein 5)
